Gene list: immune system disease
Species: Homo sapiens
Database: Harmonizome dataset DISEASES Text-mining Gene-Disease Association Evidence Scores
Description: A disease of anatomical entity that is located_in the immune system. (Human Disease Ontology, DOID_2914)
Set type: disease
Association: gene-disease associations from automated text-mining of biomedical literature
Measurement: association by text-mining

Genes (1646):
CD4, CD79A, VWF, F2, F3, SERPINC1, F8, F5, EPO, FTH1, FTL, PROS1, ALB, APOH, THPO, F9, ADAMTS13, PRTN3, TG, TNF, JAK2, CSF2, CSF3, CD34, PF4,
CRP, TF, PIGA, FOXP3, IL2, HLA-C, MEFV, ITGA2B, HAMP, CTLA4, TSHR, ALPP, ALPG, ALPL, IL5, ACE, COL17A1, HLA-DRB1, CD40LG, MPL, IL6, TNFSF13B, CD19, TFRC, F7,
PTH, IL3, IFNA1, FANCD2, LYZ, MPO, BTK, TPO, IL4, ADA, AIRE, ST8SIA2, ICAM1, CD40, EPOR, IL2RA, IL1B, TGFB1, ITGB3, STX2, THBD, FANCA, TRIM21, G6PD, MUSK,
CD68, HLA-A, GOT1, CYGB, IL10, TLR9, CD5, TRIAP1, GOT2, PLG, HP, MTHFR, PFN4, HPR, PRF1, PFN2, ITGAM, INS, CSN1S1, FASLG, TNFRSF1B, HBA2, FANCC, C5AR1, PKLR,
HBB, PFN1, RNASE3, NCAM1, HBA1, FCGR2A, PTPN22, MS4A2, CYCS, GP9, TOP1, CD86, HLA-B, FN1, CD55, C4A, RARS1, TLR7, IRF5, SH2D1A, CD80, HLA-DQA1, ANXA5, C3, SMPD1,
TGM2, VIT, SELP, MBP, STX1A, CD69, VCAM1, CD59, CR1, UNC13D, FIP1L1, FCGR2B, PKM, CD63, POMC, CBLIF, SLC5A8, ELANE, PDC, RO60, SNRNP70, CDAN1, B3GAT1, STAT4, TBX1,
HBE1, B2M, SERPINF2, CXCL10, IFNA2, DECR1, CCL2, PPBP, HBG2, TLR4, IL2RG, IL1A, HBD, SELE, DSG3, CD177, SEC23B, ANK1, CD38, TBX21, GATA3, IL1RN, CD27, POU2F3, RAG1,
CYB5A, SEPSECS, IL11, TRAC, WAS, CP, LTF, NELFCD, TPMT, SLC4A1, PDGFRA, H2AC20, H2AC18, H2AC19, PRSS3, JAK3, CCL11, PLAT, SAA1, CFH, FANCI, IL17A, CCR3, F12, STX11,
HLA-DRB4, DSG1, RHD, COX5A, CD276, STAT3, CAT, ITGAL, PNP, CD46, CXCR3, NPC1, EPX, GAD2, IL7R, ALAS2, HSPG2, EPB41, STAT6, RPS19, TLR2, TFPI, HLA-DQB3, GGT1, SPTB,
CSF3R, GZMB, RAG2, COL7A1, PDCL, CD44, RHCE, BRIP1, FANCM, SOD2, CABIN1, HLA-DPB1, ATP4A, CXCL8, CD52, TRH, ATP12A, SYK, IFNG, THY1, TNFRSF1A, CD33, BCR, NAAA, SCN2A,
HLA-DQB1, ZNF85, IL18, SELL, LCK, CCL17, TSPO, HAX1, PTPRC, IL13, SERPINE1, TMPRSS6, PTPN12, ITGA4, CD22, ACP3, CD7, CCL3, PTPRD, ITGA2, SP100, IL31RA, LYN, ITPA, MYH9,
KITLG, SMUG1, TP53, SLC11A2, PTPN11, KNG1, CALR, RUNX1, FANCF, CCR5, PDCD1, TPM1, MTOR, TSLP, TYR, STAT1, CXCL9, GP1BA, IL21, NT5E, CENPB, CYBB, NPC2, CCL13, MOG,
ITGAE, ACHE, BCHE, FCGR3B, HSPD1, GPX1, CA8, PGK1, CD1D, CALCA, FLNC, GPX4, PCLAF, IFNB1, UGT1A1, CXCL12, GPX5, HLA-DRB5, SERPIND1, CFP, VEGFA, STXBP2, ABO, HLA-DQA2, KLF1,
BLK, CMA1, TNFSF4, GBA1, BGLAP, TNFRSF13B, MYD88, AKT1, LTA, BTNL2, FCGR3A, SRC, CASR, PCNA, ERBB2, TRIM37, CASP3, GATA2, FOXC2, FLT3, PTPN3, KLK3, BANK1, SSB, CDR1,
TNFAIP3, TLR3, FANCL, IGF1, G6PC3, TREX1, LCT, F10, C1S, HFE, RAB27A, PRKDC, NFE2, FCGR1A, AICDA, JAK1, PDGFRB, MIF, VDR, IL7, RNASE2, TCN2, SPTA1, CXCR4, GSTA1,
MMP9, CYB5R3, TYK2, GPI, FLG, CD163, HMGB1, CARD17P, FBLL1, TET2, HRAS, GSTA2, FANCE, BRCA2, GSTA3, EGFR, RFXAP, GSR, GSTA4, DLL1, C1R, LALBA, FUT4, SLC19A2, CCL5,
CHIT1, CD83, UGT1A6, CCR7, CD36, GGT2P, CTSG, CYP2D6, SST, DCLRE1C, PIK3C2A, CXCR5, KRAS, HJV, ASRGL1, FCER2, TNFRSF18, F13A1, AFP, BCL2L1, MICA, VEGFC, TAC1, TTN, GFI1,
RAD51, MBTPS1, NT5C, FCGRT, CHRNA1, CBL, EDN1, CD1C, PRL, SBDS, CXCL13, TNFRSF13C, FCRL3, IL15, CFHR1, OAT, CCL22, NPS, KIT, HLA-E, SLC37A4, TIA1, SCARB2, DNAH8, GIMAP5,
KLRK1, FANCG, MRAP, CYP2D7, PROCR, AGO2, CD58, SERPING1, PROC, HDC, RPL11, SNRPD1, ALAD, WDR11, MGP, DSP, NDUFA5, GAST, CD48, CD70, SERPINA1, DST, CCN2, NCF1, PLAU,
CIITA, SCARB1, NUDT10, PLEK, HSPA4, RPS17, CPB2, IGHV4-39, HRH1, MX1, C5, MB, MGAM, DCT, RFX5, NLRP3, UROS, BRCA1, F2R, FCER1A, SH2B3, SCP2, IDO1, DNTT, CCR6,
NCF1C, LEP, SAG, TNFSF10, MYO9B, TYMS, IGHV3-9, TTR, SEBOX, SLK, SLX4, ABCB7, COL1A2, NOD2, FLT4, CYBA, FGFR1, LIG4, CD47, TNIP1, RPS24, TPI1, S100A9, CCL21, JUN,
CASP8, TIMP1, NRAS, NCF2, ACTG1, RPS14, FAM167A, GUSB, FHL2, NR3C1, RPL5, TNFRSF21, RPL35A, FGF2, IL4R, CXCL11, CD247, SPP1, IGLV7-43, FBXL20, ITK, CCR2, VAV1, ZFPM1, MBL2,
PIDD1, ITPKC, KLRD1, GLB1, MMP1, DOCK8, PTGS2, HMOX1, AVP, ATM, TFR2, DNASE1, ESR1, AQP4, TAFAZZIN, IGHV3-30, OGDH, IGHE, MVK, NLRP1, PMEL, ALAS1, CFB, RNASEH2A, GRB2,
LMO2, PPL, C1QA, ENAM, FAAP24, NOS3, PALB2, SELPLG, ALK, IL12RB1, IRF7, HEPH, PTGDR2, DNMT3B, TLR8, SOX18, FYN, PTGDS, DPYD, FAN1, REN, BAX, ASXL1, LCP2, HLA-DMA,
ITGB2, LAT, SOCS3, CENPS, ZNF185, STING1, ABCB1, REL, LCAT, AP3B1, ERVW-1, RBP3, NFKBIA, RFX1, CD1A, PLA2G1B, LCN2, IL22, CCL18, CLEC4C, KRT84, JPT1, FECH, CAMP, SLC40A1,
ENO1, IFNGR1, ACTB, RFXANK, HMGA2, IVL, CR2, NKX6-2, CD226, CFI, ASGR1, HSP90AA1, ANXA2, HIF1A, GYPC, TBCE, MMP2, ETS1, FBN1, TMPO, TCHH, DNMT1, SNRPA, IFIH1, FLT1,
RET, MNX1, IL6R, RHAG, HLA-G, EVPL, HK1, CXCL1, CCL4, MMP3, MAEA, KEL, NGF, PARP1, RAPSN, NPTN, AHCY, ASGR2, G6PC1, RARA, LPP, CD3G, MUC1, CTSC, TXNL1,
DLAT, PPIG, IKBKG, SLC17A5, GCM2, SAA2, DHFR, SCGB1A1, PVALB, CD24, CYP3A4, KLKB1, BCL2, RORC, GSTM1, NOTCH1, AK2, IL9, KLRB1, EDNRA, THBS1, APOA1, GYPA, CD207, CFHR3,
TXN, TPT1, RPS26, S1PR1, CCL20, SLC35A2, LGALS9, CD9, GCG, NONO, GATA1, SAMHD1, CUBN, SFTPD, USP1, MTR, TRAF1, REXO1L1P, PPARG, PGM1, IL18BP, BCL2L11, ANKRD26, SIRPA, CCL7,
VIP, KLRC1, PDHX, CDR2, PGF, LGALS3, KRT83, HRH4, CCR1, OR4F29, GP6, CD180, SLAMF1, PTER, CCBE1, FDPS, CA2, MAG, PRRC2A, PHRF1, HDAC9, CCL24, PXK, FTCD, LRP4,
LYVE1, CLC, AHSG, IRF4, CALM1, IL18RAP, BPI, TPH1, PFKM, NFAT5, ENO2, CD3D, FOS, APCS, CCL19, HPSE2, LAP3, ABL1, IL23A, ACTA1, RAD51C, HNRNPDL, CD81, CALM3, KLRC2,
CASP10, CALM2, TSKU, LAMP1, MIR146A, SERPINA5, ANXA11, GSTT1, CXCR2, SERPINA7, HRH2, F11, GNRH1, IRF1, C3AR1, HNRNPC, TERT, TLR5, GSTT4, DKC1, IL12B, HAVCR1, AHR, CD79B, PSTPIP1,
FSCN1, H2BC7, H2BC4, CYP2C9, CTSS, APOB, AIM2, SERPINA4, PADI4, UBE2T, CHRNA4, XIAP, SLC11A1, H3-3B, H3-3A, TGFB2, CDSN, FOXP2, CCL26, H3-7, TYRP1, GZMA, FSCN3, PLP1, TADA1,
IFNA17, GIT2, CDKN2A, IL16, ETV6, GAPDH, LBR, TNFRSF11B, INSR, CD84, CD72, CD209, CDA, RGMA, ABCB4, RAD18, EPB42, CSF1R, PDSS1, XRCC4, PLCG2, CX3CR1, PUS1, TNC, CEACAM8,
ERCC4, NDUFS7, PTGIR, TLR1, NOS2, BCL6, MRC1, BLNK, ICAM3, C1QB, LY96, LYST, PER1, CX3CL1, SMAD3, IL33, H2BC5, H2BC9, SERPINB1, IL23R, FSCN2, MMD, IFNAR2, FANCB, NFKB1,
PROX1, GSS, STIM1, TXK, LARS1, SMARCAL1, AR, GDF15, BMAL2, IFNA21, DNM2, TINF2, ORAI1, MMP8, EHF, CD8B, ACKR5, FOXG1, COL1A1, CENPC, FLNA, SLC29A3, ERCC1, TIMD4, WDR48,
RYR1, BMP6, CCR8, PDGFB, GSTP1, OR10T2, STRA13, H2BC26, CD8A, H2BC18, GYPE, H2BC1, RPS10, UGT1A7, UGT1A9, GAS6, TJP1, UBE2L3, SLC5A7, HPX, COL4A3, SLC3A2, F13B, ICOSLG, IFNL3,
MITF, TRAF6, TNFRSF8, CORO1A, USB1, LAG3, CLEC16A, PTEN, MLANA, HIRA, CCL1, NPRL3, EPGN, IGFBP3, CSN3, IGHV1-2, STOM, PDPN, XRCC6, ENPEP, ALOX5, HARS1, SLC5A5, IRF3, GLRX5,
MATK, ITGA5, SPG7, CYP1A2, APOE, FBL, MLN, BLOC1S6, NBPF10, KIR2DL3, OMG, ARHGEF1, A4GALT, NBEAL2, LDHA, S100A12, GLS2, IRAK1, F2RL1, LPO, LGALS1, RNF112, MYH11, MYB, TCN1,
PRKN, DPP4, NOG, GHRL, MMRN1, GSC2, SOCS1, BCL11A, CRH, LRP2, TLR6, MALT1, GP1BB, ITGA6, VPS13B, MASTL, HPGDS, LY9, WDFY2, TES, CYP27B1, CST3, TAGAP, SLC25A38, CYP2B6,
PDLIM7, TARS1, NMT1, GFI1B, SMAD2, IRF6, ENO3, NAT2, CISH, MMP12, TNFSF12, OSTC, SRY, KIR2DL1, MUC5B, IFI16, SLC15A4, GNG8, ESAM, IGHV5-51, PROM1, NFATC2, SULT2A1, NDUFS4, TYRO3,
LPA, RAC2, PREP, EGR1, SRRM1, DCK, MUS81, HLA-DPA1, WAPL, CSF2RA, TAF1, SRI, EGLN2, CD109, PPT1, STX1B, MLX, CTSB, LTBR, SLC6A7, AQP5, CYP2C19, MASP2, LY6E, FADD,
SERPINB6, STAT5A, CASQ1, NR1H4, BLTP1, SLAMF6, CLU, C2, HPRT1, DNMT3A, PSMG3, NPHS1, MFGE8, BMX, PTPN2, BTLA, FBXO11, MRE11, IFNL1, C1QC, NF1, ATR, CCND1, IDH2, CHEK1,
IL33R, CDKN1A, CDH1, DMTN, MAPK14, HRG, DOK7, FGF1, ACKR1, UBTF, CDC42, IGF1R, AHSP, AGER, CDH3, HNRNPA2B1, DCXR, SUMO4, APEH, LDLR, CSF1, CENPV, NOD1, SIK1, DHODH,
DGCR6, PEPD, SRGN, RC3H1, NLE1, TREM1, SRSF2, MKI67, RCOR1, CD244, CD74, PDE4A, ADAD1, DPT, ABCC2, KIR3DL2, ARG1, BBOX1, TNFRSF12A, PRDX2, SORD, GART, IRAK4, EDA, KRT7,
SPN, WDFY4, PIK3CG, CREM, CD300A, SLC4A2, UMOD, OR10K2, PTPN6, CHIA, IL1R1, SPHK2, S100A8, FXYD5, FAAP100, GNAS, PRDX5, STX17, BOC, STAT5B, HLA-DRB3, HPS1, IKZF4, CYB5R4, MAPK8,
MCAM, IL12RB2, PTHLH, SCGB3A2, MSH5, RDH11, RASGRP1, SERPINA10, KDR, FES, HOXB4, TNFSF9, IL5RA, IDH1, ABCG2, HTR3A, WT1, FCER1G, SDF4, SELENOS, P2RX7, IFNAR1, DAXX, PER2, FCN3,
CAMLG, PON1, CYB5R5, LRBA, MERTK, NLRP5, CD2, LPL, CXCR1, KRT19, CYB5R1, PREB, MAF, VKORC1, UGT1A3, TNPO3, CARD9, CCL8, LIG3, LAD1, ACP1, ZNF74, H2AC17, SLC46A1, CLTC,
BIK, PTGS1, RETN, INPP5D, UGT1A10, TGFBR2, CXCL5, UGT1A8, ACO1, SHB, MASP1, CYP21A2, IGKV1D-42, CHGA, UGT1A4, FLNB, HSF4, AZU1, KIR2DL2, TBXAS1, CYB5R2, IFIT1, VHL, H2AC11, CXCL16,
APOLD1, LOXL1, FER, NPM1, PIGG, FYB1, RPL7, ZNF135, PIGR, MADCAM1, H2AX, RELB, COIL, KCNA4, DGCR2, AXL, ICAM2, IKZF3, GET1, ANGPT1, PPP1R14A, CLTA, IGLV2-8, FCN2, MSN,
SZRD1, SHBG, IGHV4-34, ZNF77, UGT1A5, FGB, H2AC14, H2AC7, RAD50, IARS1, H2AZ2, FOXN1, BMP4, H2AB2, SEM1, MACROH2A2, TYMP, H2AB1, COLQ, H2AC12, H2AJ, VEGFD, IGH, FGD1, CHIC2,
MYG1, CREB1, LSM14A, MCM8, RIGI, CD200, MACROH2A1, ALLC, PRODH, WIPF2, HNMT, BLTP3A, MICB, MIXL1, MMACHC, CNTN5, RGS1, PDCD1LG2, CCK, SLC50A1, OR10R2, HDAC7, AOC3, CDIPT, MMUT,
DNASE1L3, H2AC8, H2AC4, FBXO17, PSIP1, SFXN2, XBP1, PYCARD, IGLV2-14, TNNT2, POLR3D, ADK, TPRG1L, RPL26L1, TDO2, MPIG6B, MET, NPPA, CASQ2, PSMA7, SDC2, DYNLT1, SPARC, LAMB2, UNC93B1,
RPL26, HHAT, POLR1D, LRP8, IKZF1, NRP1, IL32, LAIR1, MAFG, PLA2R1, TGM1, TNFSF13, SMAD4, DUOX1, ERCC2, APPL1, CERT1, XRCC3, NRL, PTAFR, PPARGC1B, C4BPB, EGLN1, MAN2A1, KLK1,
PGR, SMR3B, NAMPT, ADM, CST7, COL18A1, HMGCR, YARS2, SLCO1B1, LDHC, GCNT2, TYROBP, ADRB2, EZH2, SLC22A4, BABAM1, OR10K1, DYNC1I2, NGFR, YBX2, NPY, MECOM, DGKE, LSS, SDC1,
CLEC10A, DGCR8, IL13RA1, PPARA, ANGPT2, COG2, CYP1A1, IGLV9-49, OCLN, DUOX2, UGCG, PRSS21, CD93, RER1, LEF1, USE1, TGM4, NUCLEOLIN, PICALM, PIGM, CTSL, DDX11L8, DDX11, FERMT3, CLEC2B,
PAX2, RAB3D, PIK3CD, ICOS, CCL3L1, MACF1, EPAS1, FGF23, FCGR2C, S100B, CSN2, AFF2, SLC35B2, TRADD, CFD, GRHL1, NTS, CYP2A6, DHDH, EXO1, FAIM, CDH5, FCRL4, PTGDR, USF2,
HCK, HBS1L, HADHA, OAS1, TIMP2, CASP9, CTSD, SH3BP5, ITGB4, ATN1, CAV1, TALDO1, TNFSF8, PAX5, IL31, BIRC5, DNAJA1, PPP2R3B, CXCL2, GCNT4, FCN1, CD164, LAMP3, GHRH, MMP10,
LGALS8, PRPS2, ZP3, SUMF2, GC, PYHIN1, PALS1, GNLY, CADM1, VCL, CLEC3A, DCLRE1A, NR1I2, OPLAH, VPS45, HECA, TMEM14C, ITGAX, POLK, TLR10, OSM, NEUROD1, UFD1, IL18R1, AIF1,
CAMK4, MAD2L2, NDUFB9, TCF3, A1BG, KCNAB2, RUNX1T1, CCL4L2, MMP25, CD6, TNFRSF14, MAPK3, TIGIT, IBA57, MAPK1, PDZK1IP1, CD200R1, GSTM2, ANPEP, HSPA8, BIRC3, SERPINB2, GAB2, STAB2, TOP3A,
CCL4L1, C5AR2, BMP2, UBE2H, SWAP70, TNFRSF6B, CYBRD1, ANKRD11, VIM, FURIN, MDM2, FKBP4, PER3, MMP14, BACH2, EZR, ICAM4, BBX, RBM8A, EVL, IGLV3-10, PHYH, CYP2C8, ATP6V0A2, RAC1,
CYP2E1, STAC, MCHR1, SIGIRR, UBR1, NUP98, AMH, GGCX, GNS, GSN, S100A10, AK1, CHL1, SHPK, NHEJ1, BDNF, SARS1, SERINC5, TAL1, TNFSF11, ATP11C, MECP2, TCIRG1, UBA52, RASGRP2,
CLEC11A, RNASE1, KRT14, NID1, RAC3, CTRL, ACSL1, PHF11, PLSCR1, KRT8, IFI44L, PMM2, CFTR, CHI3L1, TBXA2R, C4B, HMOX2, TMEM11, HSPA1L, BCAM, GCNT1, HCRT, UBASH3A, KMT2A, BLM,
DGAT2L6, TARS2, ISG15, SFXN1, RPP38, DKKL1, SIL1, GPT, IMPDH1, MMP7, PCBD1, TGFBR1, RRM1, TNFRSF17, KRIT1, TNFRSF4, PTMS, SYP, PPIC, MDC1, IL2RB, CD28, ERAP1, OSGEP, BSG,
PIGN, G6PC2, IRF8, SMAD5, ITGB1, SERPINB3, ANXA1, TREML1, UGT2B7, MX2, GP2, GOLGA4, U2AF1, PI3, SERPINH1, NCR1, ESS2, TRIM46, TSBP1, ADAM33, MEN1, TTC7A, KIR3DL1, CANX, DEK,
IL4I1, TNNI3, RXRB, MLH1, TP63, SULT2B1, MYO5A, SOCS2, IMPDH2, IGHA1, ALDOA, LIN7A, TBK1, LRSAM1, A2M, NFATC1, MBD4, THEM4, TGFB3, CD1B, MINDY3
